Organism: Mus musculus
Source: miEAA, miRPathDB GO Biological process mature

microRNAs (1):
mmu-miR-3964

microRNA set: vesicle-mediated transport in synapse
